KCNIP3 (potassium voltage-gated channel interacting protein 3)
Homo sapiens, ChEA3, GTEx co-expression library

Content: the 300 genes whose expression follows the factor's most closely across GTEx samples

Co-expressed genes (300):
FXYD7, LINGO1, HSD11B1L, OLFM1, ELFN2, NRSN2, SNPH, BRD3OS, NCS1, PHF24, ADGRA1, CAMK2N1, BRINP2, KIF5A, CAMK2A, MGAT5B, ADGRB1, DPF1, BRSK1, CHST1, C2CD4C, CTNNA2, ADGRB2, CABP1, MAP1A,
PALM, PRKAR1B, CCK, NANOS3, KCNH3, CACNG3, NRG3, FAM81A, MAPK10, NPM2, KCNN1, DEAF1, RASL10A, RAB6B, PACSIN1, TSPOAP1, MAP3K10, JPH3, RNF208, SOHLH1, GRID1, SERP2, ATCAY, ANKRD24, ARNT2,
PNMA8B, LRRC4C, NSMF, ZMAT4, COL26A1, FOXG1, STMN3, FDX2, SMIM10L2B, CHN1, CASKIN1, RIMS4, MORN4, KIF1A, MPPED1, CBX6, DLGAP2, GRIA3, CHST10, C2orf80, SLC35F1, TMEM121, CTNND2, SEPTIN5, PTPRD-DT,
FAM163B, LMO4, BTBD2, KCNV1, CSPG5, CACNG7, PLPPR5, C1orf216, DCLK2, ENTREP2, KCNK4, KCNC2, SEPTIN3, BAIAP2-DT, ABHD8, TNPO2, AGBL4, STOML1, IDS, DPP10, ASPNAT, ZDHHC22, SYN1, B3GAT1, MMP17,
STK32C, C11orf87, CREG2, LRRC4B, NRSN1, CSMD1, LINC01234, SLITRK1, PIN1, TMEM132D, TMEM132B, CA11, NRGN, SULT4A1, ATXN7L3, LRFN5, DLG2, NECAB1, SMIM45, LHX2, DSCAM, GAP43, HDGFL3, ITPK1, GNG3,
RORB, MCF2L2, FAIM2, RAB3A, LRFN2, GNB1, TBR1, KIF3C, SNX32, RIMS3, TAGLN3, MIR124-2HG, TAFA1, DLGAP3, LINC01122, FAM168A, KCNF1, MEGF8, AGAP3, CLEC2L, RAPGEF4, DLGAP1-AS4, LYRM9, PNMA3, BEX5,
GABBR2, CDIP1, VXN, AK5, LINC01361, SLITRK5, RUNDC3A, NR2F1-AS1, CEND1, NCAN, PPFIA2, HHIPL1, FBXO41, PPP2R2B, AJAP1, CCDC92, SHANK1, FAM120A2P, KCNJ4, RGS4, NCAM2, SERGEF, DOCK3, CHRM1, KCTD16,
DNAL1, DGKZ, LIMK1, PNMA6A, GDAP1L1, C1QL2, CALM3, CSTPP1, LRRTM4, WSB2, NYAP1, YWHAH, TUBG2, AGAP1, PDZD4, STUM, TPPP, SNTG1, LANCL2, MED29, ENC1, SMIM43, ERI3, SNCB, LZTS1,
VSTM2A-OT1, NGRN, SCG3, ARF3, GABRA3, SERPINI1, BAALC, PSD, TAFA2, HECW1, STX1A, ZNF428, FSD1, CAMK1G, CHRNB2, GPR45, KCNAB2, PTPRA, ABI2, SHISA7, BMERB1, GRM7, TTC9B, SLC6A1, NALF1,
SLC39A10, FMN2, CADM2, CBLN2, FBLL1, PPP2R2C, COL20A1, ARL3, SHANK2, KIAA1549L, VAMP2, ABR, DLG4, ASTN1, MAP2, LINC01007, GRIN1, CNTNAP2, POLR3H, PCYT1B, GABRA2, BEX3, CSRNP3, NIM1K, ELAVL4,
TMOD2, ZNF365, BRINP1, PCDH9, BEX4, SMIM10L2A, NLK, ARHGEF26-AS1, LINC01476, NOVA2, RPH3A, PHACTR3, FRMPD4, APBA1, MAGI2, SYN2, KCNS1, ITPKA, ADORA1, KCNQ3, NLGN3, CNRIP1, CACNG8, KBTBD11, PTPRT,
MEIS3, LIN28B-AS1, FBXL2, REEP2, KIF5C, EPHX4, APC, GRIN2B, PLPPR3, VSTM2A, DCX, NAT14, HABP4, BHLHA9, CST3, MDGA2, GNAO1, BCAN, FEZF2, LMTK3, CCDC106, WASF3, PHYHIPL, USP11, BRINP3
